iModulon: SG_1 iModulon
Species: Mycobacterium tuberculosis H37Rv
Database: iModulonDB, dataset modulome
Function: Single Gene iModulon 1
Category: Single Gene
Overlap with the known regulon: precision 0%, recall 0%
Method: independent component analysis of an RNA expression compendium
Expression variance explained: 0.12%

Member genes:
- Rv2635: hypothetical protein
- Rv3113: phosphatase [Function unknown]
- Rv3745c: hypothetical protein [Carbohydrate transport and metabolism]
